Venous reflux
Homo sapiens, DisGeNET, all sources

UMLS: C2363955
Class: Disease or Syndrome

Score below 0.1, mostly text-mined (6):
SERPINC1, PIK3CA, PIK3CB, PIK3CD, PIK3CG, MAPK3
